Organism: Saccharomyces cerevisiae
Source: YeastEnrichr library GO Biological Process 2018
Set type: genes annotated to a Gene Ontology biological process

Genes (13):
MTR3, RRP4, JHD2, RRP46, NAB3, NRD1, RRP42, RRP43, DIS3, SKI6, RRP45, MTR4, RRP40

Set: ncRNA catabolic process (GO:0034661)
